Organism: Homo sapiens
Source: Enrichr library Rummagene transcription factors
Set type: gene sets mined from supplementary tables of open-access papers
Resource: https://rummagene.com/

Genes (11):
- BORCS8-MEF2B (BORCS8-MEF2B readthrough)
- CD33 (CD33 molecule)
- DKC1 (dyskerin pseudouridine synthase 1)
- FBXW7 (F-box and WD repeat domain containing 7)
- IL7R (interleukin 7 receptor)
- MEF2B (myocyte enhancer factor 2B)
- NSD2 (nuclear receptor binding SET domain protein 2)
- PAX5 (paired box 5)
- SF1 (splicing factor 1)
- SIGLEC6 (sialic acid binding Ig like lectin 6)
- TET2 (tet methylcytosine dioxygenase 2)

Gene set: PMC8044795-Table 1.docx-1-BCL11B BCL11B
Study: PMC8044795
